# Abnormal Mitochondria In Muscle Tissue

Organism: Homo sapiens
Source: Harmonizome dataset DisGeNET Gene-Disease Associations
Set type: disease
Association: gene-disease associations curated from genetic association studies
Measurement: genetic association by data aggregation from genome-wide association and other genetic association studies

An abnormality of the mitochondria in muscle tissue. (Human Phenotype Ontology, HP_0008316)

Genes (35):
AFG3L2 NDUFS1 NDUFA11 NDUFS6 NDUFAF5 NDUFS2 NDUFS4 NDUFB9 MT-ND3 NDUFAF4 NDUFAF2 NDUFV1 TMEM126B NDUFV2 NDUFA1 NDUFAF3 NDUFB3 TIMMDC1 NDUFB11 SDHA NDUFAF1 FOXRED1 NDUFS8 NDUFS7 NDUFA6
NDUFS3 NUBPL TWNK SDHAF1 MT-ND1 HGSNAT SDHD MT-ND2 MYH7 NDUFB10

Link: https://www.disgenet.org/browser/0/1/0/C4021546
